nucleoside import across plasma membrane
Mus musculus, Gene Ontology annotations

The directed movement of nucleoside from outside of a cell, across the plasma membrane and into the cytosol.

Identifier: GO:0180015
Parent terms: is a import across plasma membrane; is a nucleoside transmembrane transport
Aspect: biological process
Evidence codes: IEA electronic annotation; ISO sequence orthology; ISS sequence or structural similarity

Genes annotated directly (1):
- Slc28a1 (solute carrier family 28 (sodium-coupled nucleoside transporter), member 1): involved in, ISS; IEA; ISO
